Loeys-Dietz Aortic Aneurysm Syndrome
Homo sapiens, DisGeNET, curated associations

UMLS: C1836635
Class: Disease or Syndrome

Associated genes (5):
- TGFBR1 (transforming growth factor beta receptor 1): score 0.73; CTD, ORPHANET; 4 papers
- TGFBR2 (transforming growth factor beta receptor 2): score 0.73; CTD, ORPHANET; 7 papers
- TGFB2 (transforming growth factor beta 2): score 0.50; CTD; 1 papers
- SMAD3 (SMAD family member 3): score 0.30; CTD; 1 papers
- TGFB3 (transforming growth factor beta 3): score 0.30; CTD; 0 papers
